Compound: WAY-343585
Species: Homo sapiens
Database: Probes & Drugs

Targets (5):
- CYP2C19 (cytochrome P450 family 2 subfamily C member 19): biochemical pActivity 5.0
- MAPT (microtubule associated protein tau): biochemical pActivity 4.4
- CYP1A2 (cytochrome P450 family 1 subfamily A member 2): biochemical pActivity 5.6
- NUDT1 (nudix hydrolase 1): biochemical pActivity 4.82; cellular pActivity 4.64
- CYP2C9 (cytochrome P450 family 2 subfamily C member 9): biochemical pActivity 4.4
